Organism: Homo sapiens
Source: Rat Genome Database disease ontology annotations
Evidence codes: IDA direct assay; IMP mutant phenotype

Genes annotated directly (2):
- ADAMTS13 (ADAM metallopeptidase with thrombospondin type 1 motif 13): IDA PMID:9828246 | treatment, IDA PMID:26338302
- VWF (von Willebrand factor): treatment, IMP PMID:26863353

Disease: Thrombotic Thrombocytopenic Purpura, Acquired
Identifier: DOID:9002448
Synonyms: Idiopathic thrombotic thrombocytopenic purpura; Moschowitz syndrome
Parent terms: is a thrombotic thrombocytopenic purpura
